Organism: Xenopus tropicalis
Source: Alliance of Genome Resources disease annotations
Evidence codes: IEA electronic annotation

Associated genes (1):
- rpe65 (retinal pigment epithelium-specific protein 65kDa): implicated via orthology, IEA based on RPE65 (Hsa)

Disease: retinitis pigmentosa 87
A retinitis pigmentosa characterized by slowly progressive visual disturbance and extensive choroid/retinal atrophy that has material basis in heterozygous mutation in the RPE65 gene on chromosome 1p31.3.
Identifier: DOID:0112144
Synonyms: retinitis pigmentosa 87 with choroidal involvement; RP87
Parent terms: is a autosomal dominant disease; is a retinitis pigmentosa
